# H+

Organism: Homo sapiens
Source: Harmonizome dataset Guide to Pharmacology Chemical Ligands of Receptors
Set type: ligand (chemical)
Association: receptor-ligand (chemical) associations by expert curation
Measurement: association by literature curation

Genes (15):
ASIC1, ASIC2, ASIC3, GLRA1, KCNJ1, KCNJ10, KCNJ14, KCNJ15, KCNJ4, TRPC6, TRPM2, TRPM5, TRPM6, TRPM7, TRPV1

Link: http://www.guidetopharmacology.org/GRAC/LigandDisplayForward?ligandId=2346
